Gene set: TG(22:2(13Z,16Z)/18:1(11Z)/22:2(13Z,16Z))
Species: Homo sapiens
Database: Harmonizome dataset HMDB Metabolites of Enzymes
Link: http://www.hmdb.ca/metabolites/HMDB54431
Set type: metabolite
Association: protein-metabolite associations by manual literature curation
Measurement: association by literature curation

Genes (34):
- APOA1 (apolipoprotein A1)
- APOA4 (apolipoprotein A4)
- APOA5 (apolipoprotein A5)
- APOB (apolipoprotein B)
- APOC3 (apolipoprotein C3)
- APOE (apolipoprotein E)
- CD36 (CD36 molecule (CD36 blood group))
- CEL (carboxyl ester lipase)
- CES1 (carboxylesterase 1)
- CETP (cholesteryl ester transfer protein)
- CPT1A (carnitine palmitoyltransferase 1A)
- CPT1B (carnitine palmitoyltransferase 1B)
- CPT2 (carnitine palmitoyltransferase 2)
- DGAT1 (diacylglycerol O-acyltransferase 1)
- DGAT2 (diacylglycerol O-acyltransferase 2)
- LIPA (lipase A, lysosomal acid type)
- LIPC (lipase C, hepatic type)
- LIPE (lipase E, hormone sensitive type)
- LIPF (lipase F, gastric type)
- LIPG (lipase G, endothelial type)
- LPL (lipoprotein lipase)
- MGLL (monoglyceride lipase)
- MOGAT1 (monoacylglycerol O-acyltransferase 1)
- MOGAT2 (monoacylglycerol O-acyltransferase 2)
- MOGAT3 (monoacylglycerol O-acyltransferase 3)
- MTTP (microsomal triglyceride transfer protein)
- P4HB (prolyl 4-hydroxylase subunit beta)
- PLB1 (phospholipase B1)
- PNLIP (pancreatic lipase)
- PNLIPRP1 (pancreatic lipase related protein 1)
- PNLIPRP2 (pancreatic lipase related protein 2 (gene/pseudogene))
- PNPLA3 (patatin like domain 3, 1-acylglycerol-3-phosphate O-acyltransferase)
- PNPLA4 (patatin like domain 4, phospholipase and triacylglycerol lipase)
- SLC27A1 (solute carrier family 27 member 1)
